Compound: ACEA-1416
Species: Homo sapiens
Database: Probes & Drugs

Targets (7):
- GRIN3A (glutamate ionotropic receptor NMDA type subunit 3A): biochemical pActivity 8.33
- GRIN2A (glutamate ionotropic receptor NMDA type subunit 2A): biochemical pActivity 8.33
- GRIN2D (glutamate ionotropic receptor NMDA type subunit 2D): biochemical pActivity 8.33
- GRIN1 (glutamate ionotropic receptor NMDA type subunit 1): biochemical pActivity 8.33
- GRIN2B (glutamate ionotropic receptor NMDA type subunit 2B): biochemical pActivity 8.33
- GRIN3B (glutamate ionotropic receptor NMDA type subunit 3B): biochemical pActivity 8.33
- GRIN2C (glutamate ionotropic receptor NMDA type subunit 2C): biochemical pActivity 8.33
